Set: BL70 HAEMATOPOIETIC AND LYMPHOID TISSUE
Species: Homo sapiens
Database: Enrichr library Cancer Cell Line Encyclopedia
Set type: genes highly expressed in a cancer cell line relative to other lines
Resource: https://portals.broadinstitute.org/ccle/home

Genes (295):
TLR7, ADGRF3, TAB1, XK, RGS13, PTH, UMODL1, FAM81A, LOC100287015, SHANK2-AS3, IGLL1, LOC340544, NODAL, SLC2A5, LOC100507391, ELL3, LINC00852, LOC100128977, PPP2R3B, TBC1D29P, FAM167A-AS1, TDRD6, WDR97, ODF4, PKHD1L1,
FBXO24, C8orf74, IGKC, FCRL2, U2AF2, SP7, DEFB125, LOC729164, ANKLE1, ALDH5A1, HEMGN, PKNOX1, FOLR2, CUX1, TIE1, MED26, LOC283738, DBIL5P2, RUBCNL, PRDM9, IRF8, TERT, LOC100506302, ALOX5, N4BP3,
LOC282997, ZAN, BTNL9, FCRLA, LOC100506997, ADAM20, KRTAP9-3, DRICH1, GRAP, PRDM15, TBC1D1, LZTS1, SLC5A8, LOC100505572, LIN54, LOC284632, GP9, OR8B2, LOC100507443, PNOC, OGG1, ABI3, NLRC3, DTX1, TAS2R13,
VAT1L, NIBAN3, SLC13A1, H3-4, POLR2J4, AFF2, GRIK4, KRT76, TLR10, MYH11, NR5A1, CD5L, SLC25A53, DAZAP1, FBXO43, LOC100506853, CUX2, DGKQ, LOC100287598, ZNF407, ACSF3, LSMEM2, HLA-DQA1, PRAMEF12, SMCR5,
VNN2, SPIB, SLX4, SPATA31F2P, ACY3, MIXL1, ALPI, SH2B2, LY86, KCTD7, IL17A, ZNF589, LOC100507570, LOC284950, PMFBP1, LOC100505933, CSKMT, FGR, LOC100507006, GNRH1, SLC34A1, LOC100147773, LOC100507506, MEGF11, POLR1HASP,
AA06, NSG1, PDZRN4, LOC340017, C9, ZNF385B, CRHBP, LOC221442, EML6, LOC653160, LIM2, POU2AF1, LOC285796, CD79A, CXCR5, DOK3, SIT1, BACH2, SSTR4, GNA13, GPLD1, LOC100506660, TSPAN16, CACNG7, PP2D1,
MIR3682, CD19, ABHD12B, LOC441009, OCLM, TCL1A, PRDM10, OVOL3, PLA2G2E, HSF5, ZNF563, GCSAM, OGDH, LOC100506489, LCK, SHLD1, SLAMF6, LOC255654, TAS2R39, ATXN7L2, FLACC1, CTRL, DCAF1, KLHL6, R3HCC1L,
DEFB127, BEST3, IKZF3, PSMA8, KASH5, OR10A4, LOC100507266, DEFB119, FLJ41484, IGLV6-57, FLJ35816, STAP1, ZFAND4, JCHAIN, RFC3, LINC00347, RNF144B, STAC3, NAPSB, CAMP, TRDV3, GPR31, CD27, RRN3P3, LOC100506016,
SLC25A27, LOC100507190, MAJIN, ESR2, S100Z, LOC100128176, LIPE, LOC100506195, SSTR3, CD79B, LRRC37A5P, KLF15, POLN, DEFB121, ZNF32-AS3, ANKRD36BP2, PTTG2, HCG27, IL40, LINC00324, KCNV2, LOC100507094, LOC100505657, IGHM, LOC100506777,
LOC152024, BLK, LOC150568, E2F2, USP29, MGC15705, KLRC4, OR8D1, DBIL5P, LOC100652825, LRRK1, CD84, KCNK13, RASGRP3, LOC400940, VAMP1, NEU2, STAG3, FCRL1, GLRA1, GPR52, C1orf220, LOC100128361, SMPD3, LOC100130815,
LOC100130100, CASC16, ENAM, CBFA2T3, GAS2, MDS2, TRMT10A, TNFSF8, LOC100506495, PYHIN1, CD207, SDR9C7, GPR171, S1PR2, DNHD1, PABPC1L2B, CD22, SLC25A47, MGC13053, NFATC1, IGHD, SHISAL2A, DHDH, SSPOP, FAM76A,
METAP2, PBOV1, DLEU2, LOC100652791, FCGR2B, PVRIG, CYP7A1, TREX2, LOC100652861, TNFRSF17, ATP8B5P, CCDC69, MS4A1, REXO6P, IGHV3-23, LINC01148, BMP3, CARD11, CD72, GTSF1L
